GO term: positive regulation of mitochondrial outer membrane permeabilization involved in apoptotic signaling pathway
Species: Canis lupus familiaris
Database: Gene Ontology annotations
Description: Any process that activates or increases the frequency, rate or extent of mitochondrial outer membrane permeabilization involved in apoptotic signaling pathway.
Identifier: GO:1901030
Synonyms: positive regulation of MOMP; up regulation of mitochondrial outer membrane permeabilization; up regulation of MOMP; up-regulation of mitochondrial outer membrane permeabilization; up-regulation of MOMP; upregulation of mitochondrial outer membrane permeabilization
Parent terms: is a positive regulation of organelle organization; is a positive regulation of mitochondrial membrane permeability; is a positive regulation of transport; is a regulation of mitochondrial outer membrane permeabilization involved in apoptotic signaling pathway
Regulates: positively regulates mitochondrial outer membrane permeabilization
Aspect: biological process
Evidence codes: IEA electronic annotation

Genes annotated directly: involved in, IEA (5):
GSK3A GSK3B HIP1R LRRK2 ZNF205
